Organism: Homo sapiens
Source: Enrichr library Virus-Host PPI P-HIPSTer 2020
Set type: human proteins that interact, or are predicted to interact, with a virus or viral protein
Resource: http://phipster.org/

Genes (36):
- APP (amyloid beta precursor protein)
- ARHGEF4 (Rho guanine nucleotide exchange factor 4)
- ATM (ATM serine/threonine kinase)
- B2M (beta-2-microglobulin)
- CD8A (CD8 subunit alpha)
- CD8B (CD8 subunit beta)
- FN1 (fibronectin 1)
- GPA33 (glycoprotein A33)
- GRB2 (growth factor receptor bound protein 2)
- HSP90AA1 (heat shock protein 90 alpha family class A member 1)
- HSP90AB1 (heat shock protein 90 alpha family class B member 1)
- HSPA5 (heat shock protein family A (Hsp70) member 5)
- HSPA8 (heat shock protein family A (Hsp70) member 8)
- IGSF9 (immunoglobulin superfamily member 9)
- ITGA4 (integrin subunit alpha 4)
- KIR3DS1 (killer cell immunoglobulin like receptor, three Ig domains and short cytoplasmic tail 1)
- LILRB1 (leukocyte immunoglobulin like receptor B1)
- LILRB2 (leukocyte immunoglobulin like receptor B2)
- MSN (moesin)
- MXRA8 (matrix remodeling associated 8)
- PSMD4 (proteasome 26S subunit ubiquitin receptor, non-ATPase 4)
- PSME2 (proteasome activator subunit 2)
- PSME3 (proteasome activator subunit 3)
- SMAD3 (SMAD family member 3)
- SRC (SRC proto-oncogene, non-receptor tyrosine kinase)
- STAT1 (signal transducer and activator of transcription 1)
- STAT3 (signal transducer and activator of transcription 3)
- TRIM28 (tripartite motif containing 28)
- VARS1 (valyl-tRNA synthetase 1)
- VCAM1 (vascular cell adhesion molecule 1)
- YWHAB (tyrosine 3-monooxygenase/tryptophan 5-monooxygenase activation protein beta)
- YWHAE (tyrosine 3-monooxygenase/tryptophan 5-monooxygenase activation protein epsilon)
- YWHAG (tyrosine 3-monooxygenase/tryptophan 5-monooxygenase activation protein gamma)
- YWHAH (tyrosine 3-monooxygenase/tryptophan 5-monooxygenase activation protein eta)
- YWHAQ (tyrosine 3-monooxygenase/tryptophan 5-monooxygenase activation protein theta)
- YWHAZ (tyrosine 3-monooxygenase/tryptophan 5-monooxygenase activation protein zeta)

Set: Zika virus envelope protein E (gene: flavivirus polyprotein)
